Organism: Homo sapiens
Source: Harmonizome dataset DISEASES Text-mining Gene-Disease Association Evidence Scores
Set type: disease
Association: gene-disease associations from automated text-mining of biomedical literature
Measurement: association by text-mining

Genes (102):
- GGN (gametogenetin)
- RNF4 (ring finger protein 4)
- AFP (alpha fetoprotein)
- ATF7IP (activating transcription factor 7 interacting protein)
- DMRT1 (doublesex and mab-3 related transcription factor 1)
- RLN1 (relaxin 1)
- EBF3 (EBF transcription factor 3)
- EBF2 (EBF transcription factor 2)
- MAGEA4 (MAGE family member A4)
- RBMY1A1 (RNA binding motif protein Y-linked family 1 member A1)
- PIAS2 (protein inhibitor of activated STAT 2)
- AR (androgen receptor)
- KITLG (KIT ligand)
- TRIM27 (tripartite motif containing 27)
- AHRR (aryl hydrocarbon receptor repressor)
- SLC2A6 (solute carrier family 2 member 6)
- GFRA1 (GDNF family receptor alpha 1)
- BLMH (bleomycin hydrolase)
- ZFPM2 (zinc finger protein, FOG family member 2)
- DNMT3L (DNA methyltransferase 3 like)
- ALPG (alkaline phosphatase, germ cell)
- ALPP (alkaline phosphatase, placental)
- ALPL (alkaline phosphatase, biomineralization associated)
- ESR2 (estrogen receptor 2)
- PIAS1 (protein inhibitor of activated STAT 1)
- PNMA2 (PNMA family member 2)
- RBP2 (retinol binding protein 2)
- TGFBR3 (transforming growth factor beta receptor 3)
- TSPY1 (testis specific protein Y-linked 1)
- CSH1 (chorionic somatomammotropin hormone 1)
- CDKN2D (cyclin dependent kinase inhibitor 2D)
- CSH2 (chorionic somatomammotropin hormone 2)
- IRX2-DT (IRX2 divergent transcript)
- TSPY10 (testis specific protein Y-linked 10)
- TSPY3 (testis specific protein Y-linked 3)
- SPRY4 (sprouty RTK signaling antagonist 4)
- SP3 (Sp3 transcription factor)
- TNFRSF8 (TNF receptor superfamily member 8)
- UPK3A (uroplakin 3A)
- LST1 (leukocyte specific transcript 1)
- BBOX1 (gamma-butyrobetaine hydroxylase 1)
- OR10A4 (olfactory receptor family 10 subfamily A member 4)
- KRT18 (keratin 18)
- LHCGR (luteinizing hormone/choriogonadotropin receptor)
- EBF1 (EBF transcription factor 1)
- DKK3 (dickkopf Wnt signaling pathway inhibitor 3)
- INSL3 (insulin like 3)
- GATA6 (GATA binding protein 6)
- GP2 (glycoprotein 2)
- GPER1 (G protein-coupled estrogen receptor 1)
- TP53 (tumor protein p53)
- SFN (stratifin)
- AHR (aryl hydrocarbon receptor)
- CLPTM1L (CLPTM1 like)
- NR5A1 (nuclear receptor subfamily 5 group A member 1)
- AMH (anti-Mullerian hormone)
- INHA (inhibin subunit alpha)
- CASP7 (caspase 7)
- RLN2 (relaxin 2)
- SELPLG (selectin P ligand)
- HPX (hemopexin)
- PER3 (period circadian regulator 3)
- POLG (DNA polymerase gamma, catalytic subunit)
- RUNX3 (RUNX family transcription factor 3)
- OR4F29 (olfactory receptor family 4 subfamily F member 29)
- KRT7 (keratin 7)
- HLA-G (major histocompatibility complex, class I, G)
- GATA4 (GATA binding protein 4)
- DNMT3A (DNA methyltransferase 3 alpha)
- ALB (albumin)
- RXFP1 (relaxin family peptide receptor 1)
- GSTM2 (glutathione S-transferase mu 2)
- GPC3 (glypican 3)
- BMP7 (bone morphogenetic protein 7)
- TIA1 (TIA1 cytotoxic granule associated RNA binding protein)
- PTPN1 (protein tyrosine phosphatase non-receptor type 1)
- SP1 (Sp1 transcription factor)
- SLC2A2 (solute carrier family 2 member 2)
- APC (APC regulator of Wnt signaling pathway)
- HPGDS (hematopoietic prostaglandin D synthase)
- GZMB (granzyme B)
- FASLG (Fas ligand)
- DNMT3B (DNA methyltransferase 3 beta)
- PIDD1 (p53-induced death domain protein 1)
- AHSG (alpha 2-HS glycoprotein)
- ENO2 (enolase 2)
- TF (transferrin)
- LCK (LCK proto-oncogene, Src family tyrosine kinase)
- PTPRC (protein tyrosine phosphatase receptor type C)
- TJP1 (tight junction protein 1)
- ZNF135 (zinc finger protein 135)
- KRT20 (keratin 20)
- SLC2A1 (solute carrier family 2 member 1)
- GFAP (glial fibrillary acidic protein)
- HP (haptoglobin)
- HPR (haptoglobin-related protein)
- MDM2 (MDM2 proto-oncogene)
- PLAU (plasminogen activator, urokinase)
- TTR (transthyretin)
- APOA1 (apolipoprotein A1)
- CD44 (CD44 molecule (IN blood group))
- B2M (beta-2-microglobulin)

Gene set: testicular germ cell cancer
A testicular cancer that has_material_basis_in germ cells. (Human Disease Ontology, DOID_5557)
